developmental and epileptic encephalopathy 42A
Caenorhabditis elegans, Alliance of Genome Resources disease annotations

A developmental and epileptic encephalopathy characterized by onset of seizures in the first hours or days of life and global developmental delay with severely impaired intellectual development that has material basis in heterozygous mutation in the CACNA1A gene on chromosome 19p13.

Identifier: DOID:0080454
Synonyms: CACNA1A-related complex neurodevelopmental disorder; DEE42; DEE42A; developmental and epileptic encephalopathy 42; early infantile epileptic encephalopathy 42; early infantile epileptic encephalopathy 42A
Parent terms: is a early infantile epileptic encephalopathy; is a autosomal dominant disease; is a developmental and epileptic encephalopathy
Evidence codes: IEA electronic annotation

Associated genes (1):
- unc-2 (Voltage-dependent calcium channel type A subunit alpha-1): implicated via orthology, IEA based on CACNA1A (Hsa)
